# Aggressive systemic mastocytosis

Organism: Homo sapiens
Source: Orphanet rare diseases and associated genes

A rare, aggressive form of advanced systemic mastocytosis (advSM) characterized by massive infiltration of mast cells (MC) in different tissues and presence of extracutaneous organ dysfunction, but without evidence of mast cell leukemia or another hematologic neoplasm.

Associated genes (5):
- ASXL1 (ASXL transcriptional regulator 1): disease-causing somatic mutation(s), PMID:26464169
- CBL (Cbl proto-oncogene): disease-causing somatic mutation(s), PMID:22905207
- RUNX1 (RUNX family transcription factor 1): disease-causing somatic mutation(s), PMID:26464169
- SRSF2 (serine and arginine rich splicing factor 2): disease-causing somatic mutation(s), PMID:26464169
- TET2 (tet methylcytosine dioxygenase 2): disease-causing somatic mutation(s), PMID:19262599

Identifier: ORPHA:98850
Parent terms: is a Systemic mastocytosis
